guanyl nucleotide binding
Schizosaccharomyces pombe, Gene Ontology annotations

Binding to a guanyl nucleotide, consisting of guanosine esterified with (ortho)phosphate.

Identifier: GO:0019001
Parent terms: is a purine nucleotide binding
Child terms with annotated genes: guanyl ribonucleotide binding (94)
Aspect: molecular function
Evidence codes: IEA electronic annotation

Genes annotated directly (2):
- gpa1 (G-protein alpha subunit): enables, IEA
- gpa2 (heterotrimeric G protein alpha-2 subunit Gpa2): enables, IEA

Further genes annotated to more specific terms (92):
- ade2 (adenylosuccinate synthetase Ade2)
- alp41 (GTP-binding protein involved in beta-tubulin folding Alp41)
- arf1 (ADP-ribosylation factor-like protein Arf1)
- arf6 (ADP-ribosylation factor-like protein Arf6)
- atb2 (tubulin alpha 2)
- bms1 (GTP-binding protein Bms1)
- cdc42 (Rho family GTPase Cdc42)
- crm1 (karyopherin/importin beta family nuclear export signal receptor Crm1)
- cwf10 (GTPase Cwf10)
- din1 (RNA NAD-cap (NAD-forming) hydrolase/RNA pyrophosphohydrolase Din1)
- dnm1 (dynamin-related GTPase Dnm1)
- eft201 (translation elongation factor 2 eft201)
- eft202 (translation elongation factor 2 eft202)
- fzo1 (dynamin-like GTPase fzo1)
- gem1 (ERMES complex GTPase subunit Gem1)
- gep3 (GTPase-like protein)
- grn1 (GTPase Grn1)
- gtb1 (gamma-tubulin)
- gtp1 (GTP-binding protein Gtp1)
- gtr1 (Gtr1/RagA G protein Gtr1)
- gtr2 (RagC/D GTPase Gtr2)
- guf1 (GTPase GUF1)
- hbs1 (translation release factor complex GTPase subunit)
- hnt3 (aprataxin-like protein)
- imp1 (importin alpha family nuclear import signal receptor adaptor Imp1)
- kap104 (karyopherin/importin beta family nuclear import signal receptor Kap104)
- kap109 (karyopherin/importin beta family nuclear export signal receptor Kap109)
- kap111 (karyopherin Kap111)
- kap114 (karyopherin/importin beta family nuclear import signal receptor Kap14)
- kap95 (karyopherin/importin beta family nuclear import signal receptor Kap95)
- los1 (karyopherin exportin-T Los1)
- mef1 (mitochondrial translation elongation factor G)
- mef2 (mitochondrial translation elongation factor G)
- mid2 (septin ring organizing protein)
- mpg1 (mannose-1-phosphate guanyltransferase Mpg1)
- msn5 (karyopherin)
- msp1 (dynamin family GTPase Msp1)
- mss1 (GTPase mss1)
- mtg1 (GTPase Mtg1)
- mtg2 (GTPase Mtg2)
- mti2 (translation initiation factor IF-2Mt)
- nda2 (tubulin alpha 1)
- nda3 (beta-1 tubulin)
- nog1 (GTP-binding protein Nog1)
- nog2 (ribosome export GTPase)
- ras1 (GTPase Ras1)
- rhb1 (Rheb GTPase Rhb1)
- rho1 (Rho family GTPase Rho1)
- rho2 (Rho family GTPase Rho2)
- rho3 (Rho family GTPase Rho3)
- rho4 (Rho family GTPase Rho4)
- rho5 (Rho family GTPase Rho5)
- ria1 (GTPase Ria1)
- ryh1 (Rab family GTPase Ryh1)
- sar1 (Arf family GTPase SAR1)
- sbp1 (Ran GTPase-binding protein Sbp1)
- sey1 (GTP-binding protein Sey1)
- ski7 (ski complex-interacting GTPase)
- spg1 (GTPase Spg1)
- spi1 (Ran GTPase Spi1)
- spn1 (septin Spn1)
- spn2 (septin spn2)
- spn3 (mitotic septin Spn3)
- spn4 (septin Spn4)
- spn5 (meiotic septin Spn5)
- spn6 (septin Spn6)
- spn7 (meiotic septin Spn7)
- SPOM_SPAC27E2.03C (Obg-like ATPase)
- SPOM_SPAC31A2.10 (Ran GTPase binding protein)
- SPOM_SPAC3F10.16C (HSR1-like GTP-binding protein)
- SPOM_SPAC9.07C (GTPase Rbg1)
- SPOM_SPACUNK4.13C (NTPase Ylf2)
- SPOM_SPBC428.15 (Obg-like ATPase)
- SPOM_SPCC584.03C (GTPase regulator)
- srp101 (signal recognition particle receptor alpha subunit Srp101)
- srp102 (signal recognition particle receptor beta subunit Srp102)
- srp54 (RNA-binding signal recognition particle subunit Srp54)
- sup35 (eRF3-like class 2 translation release factor sup35)
- tef101 (translation elongation factor EF-1 alpha Ef1a-a)
- tef102 (translation elongation factor EF-1 alpha Ef1a-b)
- tef103 (translation elongation factor EF-1 alpha Ef1a-c)
- tif213 (translation initiation factor eIF2 gamma subunit tif213)
- tif52 (translation initiation factor Tif52)
- tuf1 (translation elongation factor EF-Tu Tuf1)
- vps1 (dynamin family protein Vps1)
- ypt1 (GTPase Ypt1)
- ypt2 (GTPase Ypt2)
- ypt3 (Rab11 family GTPase Ypt3)
- ypt4 (GTPase Ypt4)
- ypt5 (GTPase Ypt5)
- ypt7 (GTPase Ypt7)
- ypt71 (GTPase Ypt71)
